Organism: Canis lupus familiaris
Source: Gene Ontology annotations
Aspect: molecular function
Evidence codes: IBA biological aspect of ancestor; IEA electronic annotation

Genes annotated directly (2):
- SLC17A6 (solute carrier family 17 member 6): enables, IBA; IEA
- SLC17A7 (solute carrier family 17 member 7): enables, IBA; IEA

Genes annotated directly: enables, IEA (12):
- CPLX3 (complexin 3)
- SLC17A8 (solute carrier family 17 member 8)
- SLC22A1 (solute carrier family 22 member 1)
- SLC22A2 (solute carrier family 22 member 2)
- SLC22A3 (solute carrier family 22 member 3)
- SLC29A1 (solute carrier family 29 member 1)
- SLC29A2 (solute carrier family 29 member 2)
- SLC29A3 (solute carrier family 29 member 3)
- SLC29A4 (solute carrier family 29 member 4)
- SLC6A2 (solute carrier family 6 member 2)
- SLC6A3 (solute carrier family 6 member 3)
- SLC6A4 (solute carrier family 6 member 4)

Further genes annotated to more specific terms (1):
- SLC18A3 (solute carrier family 18 member A3)

GO term: neurotransmitter transmembrane transporter activity
Enables the directed movement of a neurotransmitter into, out of or within a cell, or between cells. Neurotransmitters are any chemical substance that is capable of transmitting (or inhibiting the transmission of) a nerve impulse from a neuron to another cell.
Identifier: GO:0005326
Parent terms: is a transmembrane transporter activity
Child terms with annotated genes: acetylcholine transmembrane transporter activity (3); neurotransmitter:sodium symporter activity (1)
